GO term: actin body
Species: Candida parapsilosis CDC317
Database: Gene Ontology annotations
Description: An amorphous cytoskeletal structure consisting of aggregated actin filaments and associated proteins (including fibrin and capping protein) in which there is little or no actin filament turnover. In yeast (S. pombe and S. cerevisiae) these are found only in quiescent cells and are thought to serve as a reserve store of actin.
Identifier: GO:0099079
Parent terms: is a cellular anatomical structure; part of actin cytoskeleton
Aspect: cellular component
Evidence codes: IEA electronic annotation

Genes annotated directly (2):
- CPAR2_400520 (F-actin-capping protein subunit beta): located in, IEA
- SAC6 (fimbrin): located in, IEA
